# extrinsic component of membrane

Organism: Homo sapiens
Source: Harmonizome dataset GO Cellular Component Annotations 2015
Set type: cellular component

The component of a membrane consisting of gene products and protein complexes that are loosely bound to one of its surfaces, but not integrated into the hydrophobic region. (Gene Ontology, GO_0019898)

Genes (184):
HCK, FES, CUBN, CYLD, SYTL4, ERRFI1, CAV2, NDUFAF5, TYK2, CRIPTO, ST14, EPB41L4A, BLOC1S6, FGR, SOX10, SNX33, NBEA, ASPSCR1, DLG4, SNX6, GOLGA3, RAC1, SNX16, BTK, TNK2,
ALOX15, PLAUR, BCL2L11, FOLR3, EPB41L1, ARSA, H2BC1, NLRP10, ANXA2, ATG2B, S100A10, SNX1, KCNIP1, VPS13C, RS1, CYTH3, ATG2A, STYK1, JAK1, KCNAB1, SNX7, MAP1LC3B2, JAK2, FRK, FRMD3,
IQGAP1, WDR45, NF2, SARM1, MAP1LC3B, PTK2, CNR2, TAMM41, VPS13D, WDFY4, WDR45B, FERMT2, SNX11, EZR, MTMR3, EPB41L2, EPB41L5, GABARAPL2, ITK, NCF1, MAP1LC3A, SNX18, DTNA, RPH3A, SYTL2,
TNK1, PRNP, EPN3, GABARAP, CYTH1, EPB41L4B, SYK, SYTL1, ESYT2, UMOD, FRMD5, MYLIP, MMP27, BST1, NOA1, TXK, FYN, KCNAB2, GML, WIPI1, GFRA3, WIPI2, GABARAPL1, RDX, EPB41L3,
DNAJA3, ALOX15B, SYTL3, VPS13A, SNX10, SNX9, APOE, MUC16, TIAM1, JAKMIP1, NUMB, MICALL1, SYT6, FCN1, ZFYVE1, KRAS, NSMAF, PLG, SNX2, PTK6, PCSK9, SNX32, WDFY3, FARP2, GFRA2,
DUSP21, SRC, GFRA1, ABL2, LRBA, PML, BECN1, SNX30, HID1, PACSIN2, TOR1A, ULK1, STOML2, MSN, MAP1LC3C, BLK, MGLL, ATG14, SNX3, SERPINE2, FER, ESYT3, JAK3, LYN, NBEAL2,
PTK2B, CDK16, MAL, ABL1, ZAP70, DMBT1, SNX12, RACGAP1, BMX, PAM16, EEA1, TGM3, AAK1, S100A6, TEC, SCUBE1, USP8, SNX4, CSK, LYST, CNTFR, YES1, MITD1, EPB41, SNX8,
FARP1, MATK, NMT1, SNX5, NMT2, LCK, MFGE8, TPR, SRMS

Link: http://amigo.geneontology.org/amigo/term/GO:0019898
